ureidoglycolate lyase activity
Pseudomonas aeruginosa PAO1, Gene Ontology annotations

Catalysis of the reaction: (S)-ureidoglycolate = glyoxylate + urea.

Identifier: GO:0050385
Parent terms: is a amidine-lyase activity
Aspect: molecular function
Evidence codes: IBA biological aspect of ancestor; IEA electronic annotation

Genes annotated directly (1):
- PA1514 (ureidoglycolate hydrolase): enables, IEA; IBA
